# Iobenguane

Organism: Homo sapiens
Source: DSigDB
Evidence: approved drug, PubChem bioassay activity

Targets (3):
- CYP1A2 (cytochrome P450 family 1 subfamily A member 2)
- CYP2D6 (cytochrome P450 family 2 subfamily D member 6 (gene/pseudogene)): Potency 15.8489 uM
- NFE2L2 (NFE2 like bZIP transcription factor 2): Potency 20.5962 uM
